GO term: post-transcriptional gene silencing
Species: Xenopus laevis
Database: Gene Ontology annotations
Description: The inactivation of gene expression that occurs after transcription.
Identifier: GO:0016441
Synonyms: posttranscriptional gene silencing; PTGS
Parent terms: is a post-transcriptional regulation of gene expression; is a negative regulation of gene expression
Child terms with annotated genes: regulatory ncRNA-mediated post-transcriptional gene silencing (9)
Aspect: biological process
Evidence codes: IEA electronic annotation

Genes annotated directly (1):
- dicer1.L (dicer 1, ribonuclease III L homeolog): acts upstream of or within, IEA

Further genes annotated to more specific terms (9):
- fmr1.S (fragile X messenger ribonucleoprotein 1 S homeolog)
- ago3.L (argonaute 3, RISC catalytic component L homeolog)
- fmr1.L (fragile X messenger ribonucleoprotein 1 L homeolog)
- ago4.L (argonaute 4, RISC catalytic component L homeolog)
- ago2.L (argonaute 2, RISC catalytic component L homeolog)
- dhx9.L (DEAH-box helicase 9 L homeolog)
- ago2.S (argonaute 2, RISC catalytic component S homeolog)
- cnot7.S (CCR4-NOT transcription complex subunit 7 S homeolog)
- ddx6.L (DEAD-box helicase 6 L homeolog)
